Set: Intestinal infection due to C. difficile
Species: Homo sapiens
Database: Enrichr library PheWeb 2019
Set type: genes mapped to variants associated with a trait
Resource: http://pheweb.sph.umich.edu/

Genes (26):
- KCNJ2 (potassium inwardly rectifying channel subfamily J member 2)
- GABRB3 (gamma-aminobutyric acid type A receptor subunit beta3)
- NMBR (neuromedin B receptor)
- NECTIN3 (nectin cell adhesion molecule 3)
- AL117190.3
- GRM8 (glutamate metabotropic receptor 8)
- MTRNR2L12 (MT-RNR2 like 12 (pseudogene))
- SPIN2A (spindlin family member 2A)
- ZXDA (zinc finger X-linked duplicated A)
- C1ORF134
- FRMD4B (FERM domain containing 4B)
- ZXDB (zinc finger X-linked duplicated B)
- LRRC4C (leucine rich repeat containing 4C)
- SPIN3 (spindlin family member 3)
- RFPL4B (ret finger protein like 4B)
- HRH4 (histamine receptor H4)
- CD96 (CD96 molecule)
- PXDC1 (PX domain containing 1)
- OR9G1 (olfactory receptor family 9 subfamily G member 1)
- IQSEC3 (IQ motif and Sec7 domain ArfGEF 3)
- FAAH2 (fatty acid amide hydrolase 2)
- GFOD1 (Gfo/Idh/MocA-like oxidoreductase domain containing 1)
- SLC10A2 (solute carrier family 10 member 2)
- LMO4 (LIM domain only 4)
- KCNH5 (potassium voltage-gated channel subfamily H member 5)
- CNTN4 (contactin 4)
